Galloway-Mowat syndrome
Homo sapiens, GenCC gene-disease validity submissions

Identifier: MONDO:0009627

Genes (10):
- GON7 (GON7 subunit of KEOPS complex): supportive (autosomal recessive, Orphanet) PMID:31481669
- LAGE3 (L antigen family member 3): supportive (autosomal recessive, Orphanet) PMID:28805828
- NUP107 (nucleoporin 107): supportive (autosomal recessive, Orphanet) PMID:28280135
- NUP133 (nucleoporin 133): supportive (autosomal recessive, Orphanet) PMID:30427554
- OSGEP (O-sialoglycoprotein endopeptidase): supportive (autosomal recessive, Orphanet) PMID:28805828
- TP53RK (TP53 regulating kinase): supportive (autosomal recessive, Orphanet) PMID:28805828
- TPRKB (TP53RK binding protein): supportive (autosomal recessive, Orphanet) PMID:28805828
- WDR4 (WDR4 tRNA N7-guanosine methyltransferase non-catalytic subunit): supportive (autosomal recessive, Orphanet) PMID:30079490
- WDR73 (WD repeat domain 73): supportive (autosomal recessive, Orphanet) PMID:25466283
- YRDC (yrdC N6-threonylcarbamoyltransferase domain containing): supportive (autosomal recessive, Orphanet) PMID:31481669
